Disease: Warburg micro syndrome
Species: Xenopus tropicalis
Database: Alliance of Genome Resources disease annotations
Description: A syndrome characterized by severe intellectual disability, microcephaly, congenital cataract, microcornea, microphthalmia, agenesis or hypoplasia of the corpus callosum and hypogenitalism.
Identifier: DOID:0060237
Synonyms: micro syndrome; polyneuropathy, ocular abnormalities and neuronal vacuolation; WARBM; Warburg Sjo Fledelius syndrome
Parent terms: is a autosomal recessive disease; is a intellectual disability; is a microcephaly; is a hypogonadism; is a syndrome; is a optic atrophy; is a cataract; is a Multiple Abnormalities
Child terms with annotated genes: Warburg micro syndrome 1 (1); Warburg micro syndrome 2 (1); Warburg micro syndrome 3 (1); Warburg micro syndrome 4 (1)
Evidence codes: IEA electronic annotation

Associated genes (2):
- rab3gap2 (RAB3 GTPase activating non-catalytic protein subunit 2): implicated via orthology, IEA based on Rab3-GAP (Dme)
- rab3gap1 (RAB3 GTPase activating protein catalytic subunit 1): implicated via orthology, IEA based on Rab3GAP1 (Dme)

Further genes annotated to more specific terms (2):
- rab18 (RAB18, member RAS oncogene family)
- tbc1d20 (TBC1 domain family member 20)
